Organism: Homo sapiens
Source: DisGeNET, all sources
Class: Disease or Syndrome

Score 0.3 or more (2):
ITGB3, ITGA2B

Score below 0.1, mostly text-mined (46):
HPSE EEF1B2P2 GP1BA MTHFR POU2F3 BHLHE22 ACTB BRCA1 CD34 CD40LG CD63 CGA DLD F5 F10 FCGR2A FN1 GH1 HLA-A ITGA2 ITGAV ITGB2 LAD1 LAMP1 LGALS1
LGALS8 NAGLU PLA2G1B PLA2G2A SELP TBX1 THRA TLN1 VTN VWF PLA2G6 NR1D1 KCNMB2 KCNMB3 NAAA GP6 HPSE2 GOLPH3 TUBB1 FERMT3 PRB2

Disease: Thrombasthenia
UMLS: C0040015
